Organism: Homo sapiens
Source: Alliance of Genome Resources disease annotations
Evidence codes: IAGP association of genotype and phenotype

Associated genes (1):
- PMS2 (PMS1 homolog 2, mismatch repair system component): implicated, IAGP

Disease: hereditary nonpolyposis colorectal cancer type 4
A Lynch syndrome that has material basis in heterozygous mutation in the PMS2 gene on chromosome 7p22.
Identifier: DOID:0070275
Synonyms: HNPCC4; LYNCH4; Lynch syndrome 4
Parent terms: is a Lynch syndrome
